# second-messenger-mediated signaling

Organism: Homo sapiens
Source: Harmonizome dataset GO Biological Process Annotations 2023
Set type: biological process
Association: gene-biological process associations from curated gene annotations
Measurement: association by literature curation

Any intracellular signal transduction in which the signal is passed on within the cell via a second messenger; a small molecule or ion that can be quickly generated or released from intracellular stores, and can diffuse within the cell. Second-messenger signaling includes production or release of the second messenger, and effectors downstream of the second messenger that further transmit the signal within the cell. (Gene Ontology, GO_0019932)

Genes (73):
- AGT (angiotensinogen)
- AGTR1 (angiotensin II receptor type 1)
- AGTR2 (angiotensin II receptor type 2)
- APOE (apolipoprotein E)
- BTK (Bruton tyrosine kinase)
- CAMKK2 (calcium/calmodulin dependent protein kinase kinase 2)
- CCL3 (C-C motif chemokine ligand 3)
- CCR5 (C-C motif chemokine receptor 5)
- CCR6 (C-C motif chemokine receptor 6)
- CD36 (CD36 molecule (CD36 blood group))
- CHRM3 (cholinergic receptor muscarinic 3)
- CNKSR2 (connector enhancer of kinase suppressor of Ras 2)
- CXCL8 (C-X-C motif chemokine ligand 8)
- CXCR4 (C-X-C motif chemokine receptor 4)
- DDAH1 (dimethylarginine dimethylaminohydrolase 1)
- DDAH2 (DDAH family member 2, ADMA-independent)
- DHX8 (DEAH-box helicase 8)
- EDN1 (endothelin 1)
- EDN2 (endothelin 2)
- EDN3 (endothelin 3)
- EDNRB (endothelin receptor type B)
- EIF2AK3 (eukaryotic translation initiation factor 2 alpha kinase 3)
- FCGR3A (Fc gamma receptor IIIa)
- FPR1 (formyl peptide receptor 1)
- FPR2 (formyl peptide receptor 2)
- GPR62 (G protein-coupled receptor 62)
- GUCY1A1 (guanylate cyclase 1 soluble subunit alpha 1)
- GUCY1B1 (guanylate cyclase 1 soluble subunit beta 1)
- HTR2B (5-hydroxytryptamine receptor 2B)
- INPP5A (inositol polyphosphate-5-phosphatase A)
- KLRG1 (killer cell lectin like receptor G1)
- LACRT (lacritin)
- LAT2 (linker for activation of T cells family member 2)
- LRRK2 (leucine rich repeat kinase 2)
- MCTP1 (multiple C2 and transmembrane domain containing 1)
- MCTP2 (multiple C2 and transmembrane domain containing 2)
- MCU (mitochondrial calcium uniporter)
- NCALD (neurocalcin delta)
- NDNF (neuron derived neurotrophic factor)
- NEUROD1 (neuronal differentiation 1)
- NMUR1 (neuromedin U receptor 1)
- NMUR2 (neuromedin U receptor 2)
- NOS1 (nitric oxide synthase 1)
- NOS2 (nitric oxide synthase 2)
- NOS3 (nitric oxide synthase 3)
- NUDT4 (nudix hydrolase 4)
- ORC3 (origin recognition complex subunit 3)
- P2RX4 (purinergic receptor P2X 4)
- P2RY11 (purinergic receptor P2Y11)
- P2RY12 (purinergic receptor P2Y12)
- PDPK1 (3-phosphoinositide dependent protein kinase 1)
- PDX1 (pancreatic and duodenal homeobox 1)
- PLA2G4B (phospholipase A2 group IVB)
- PLCE1 (phospholipase C epsilon 1)
- PLCG1 (phospholipase C gamma 1)
- PLCG2 (phospholipase C gamma 2)
- POMC (proopiomelanocortin)
- PPP1R9A (protein phosphatase 1 regulatory subunit 9A)
- PPP1R9B (protein phosphatase 1 regulatory subunit 9B)
- PPP2CA (protein phosphatase 2 catalytic subunit alpha)
- PPP2R1A (protein phosphatase 2 scaffold subunit Aalpha)
- PTGDR2 (prostaglandin D2 receptor 2)
- RCAN1 (regulator of calcineurin 1)
- RCAN2 (regulator of calcineurin 2)
- RCAN3 (regulator of calcineurin 3)
- RILPL1 (Rab interacting lysosomal protein like 1)
- RYR2 (ryanodine receptor 2)
- SAMD14 (sterile alpha motif domain containing 14)
- SELE (selectin E)
- SPHK1 (sphingosine kinase 1)
- TNFSF11 (TNF superfamily member 11)
- TPCN2 (two pore segment channel 2)
- TRPM4 (transient receptor potential cation channel subfamily M member 4)

Link: http://amigo.geneontology.org/amigo/term/GO_0019932
